# classic dopamine transporter deficiency syndrome

Organism: Homo sapiens
Source: Rat Genome Database disease ontology annotations
Evidence codes: IAGP association of genotype and phenotype

A dopamine transporter deficiency syndrome characterized by infantile onset of chorea, dystonia, ballismus, and orolingual dyskinesia followed by progressive parkinsonism-dystonia that has material basis in homozygous or compound heterozygous mutation in the SLC6A3 gene on chromosome 5p15.33. Another distinct feature is an elevated homovanillic acid to hydroxyindoleacetic acid ratio in cerebrospinal fluid.

Genes annotated directly (1):
- SLC6A3 (solute carrier family 6 member 3): IAGP from ClinVar; IAGP from OMIM; IAGP from ClinVar PMID:10762168; 6 more

Identifier: DOID:0070489
Synonyms: classic DTDS; infantile parkinsonism-dystonia 1; PKDYS1
Parent terms: is a autosomal recessive disease; is a dopamine transporter deficiency syndrome
